Organism: Canis lupus familiaris
Source: Gene Ontology annotations
Aspect: cellular component
Evidence codes: IEA electronic annotation

Genes annotated directly (3):
- ABCC8 (ATP binding cassette subfamily C member 8): part of, IEA
- KCNJ11: part of, IEA
- KCNJ8: part of, IEA

GO term: inward rectifying potassium channel
A protein complex that comprises four pore-forming (Kir6.x) and four regulatory sulphonylurea receptor (SURx) subunits and forms a transmembrane channel through which ions may pass. The opening and closing of the channel is regulated by ATP: binding of ATP to the Kir6.x subunit inhibits channel activity, whereas binding of Mg2+-complexed ATP or ADP to the SURx subunit stimulates channel activity.
Identifier: GO:0008282
Synonyms: ATP-sensitive potassium channel complex; inward rectifying K+ channel
Parent terms: is a potassium channel complex; is a plasma membrane protein complex
